Organism: Drosophila melanogaster
Source: FlyBase phenotype annotations (phenotypic class, or the anatomical structure affected)

Genes whose perturbation gives this phenotype (199):
- alphaTub84B: αTub84B<a.βTub85D> PMID:9188100
- alphaTub85E: αTub85E<βTub85D.PH> PMID:9188100
- Arf6: Arf6<1> PMID:18039970
- asl: asl<mecD> (P-stage) PMID:27185836; asl<1>
- asp (abnormal spindle): asp<1> PMID:2112454
- aub: aub<sting-1> PMID:9927466
- bam: bam<ΔPEST> PMID:20018708; bam<Δ86> PMID:10924472
- betaTub85D: βTub85D<432> PMID:8330671; βTub85D<397> PMID:8330671; βTub85D<Drv1> PMID:7705629; 7 more
- bol: bol<unspecified> PMID:12499397
- bond: bond<Z0165> (supernumerary) PMID:15004238; bond<Z5274> (supernumerary) PMID:15004238; bond<Z3437> PMID:18804373
- brun: brun<Z0704> (supernumerary) PMID:15004238; brun<Z3358> (supernumerary) PMID:15004238
- Cad99C: Cad99C<248A> PMID:26673329
- Cby: Cby<1> PMID:22508513
- Cds: Cds<UM-8246-3> PMID:26791243; Cds<CB-0128-3> PMID:26791243; Cds<EY08412> PMID:26791243
- Cep89: Cep89<2> (decreased number) PMID:36669498
- Cep97: Cep97<Δ> PMID:37729913; Cep97<Δ> (P-stage) PMID:32589908
- CG10137: Cep104<Δ> PMID:37729913
- CG42699: Cep162<1> (decreased number) PMID:38442096
- CG4511: PhLP3<EY13373> PMID:39480878
- CG7601: CG7601<KO> PMID:39739532
- CG9899: Ctr9L<LF> PMID:40763999
- Chc (Clathrin heavy chain): Chc<4> PMID:9550716
- chic: chic<unspecified> PMID:10381388
- cia: cia<Z4674> (supernumerary) PMID:15004238; cia<Z2269> (supernumerary) PMID:15004238
- cnn: cnn<mfs2> PMID:9548723; cnn<mfs1> PMID:9548723; cnn<HK21> PMID:19293139; 1 more
- CNT1: CNT1<FD> PMID:36105362
- Cog7: Cog7<z-4495> PMID:22946051; Cog7<unspecified> PMID:22946051
- comr: comr<z1340> PMID:12490562
- crl: crl<P4> PMID:10880487
- csul: csul<e00797> PMID:16753561
- ctp: ctp<exc39> PMID:15020714; ctp<DIIA82> PMID:15020714
- Cul3: Cul3<mds5> PMID:20643358
- Cyt-c-d: Cyt-c-d<bln1> PMID:14737191; Cyt-c-d<bln1> PMID:16362035; Cyt-c-d<Z21091> PMID:16362035
- Dark: Dark<N28> PMID:16362035; Dark<P46> PMID:16362035; Dark<L46> PMID:16362035; 1 more
- dbf: dbf<1> PMID:8244010; dbf<1> PMID:31645358
- ddbt: ddbt<Z4344> (adult stage) PMID:27029731
- Ddx1: Ddx1<AX> PMID:26433063
- Det: Det<Z2775> (supernumerary) PMID:15004238; Det<Z2775> (heat sensitive) PMID:21865602
- dia: dia<Z4053> (supernumerary) PMID:15004238; dia<Z5930> (supernumerary) PMID:15004238; dia<1> PMID:7821209
- Diap1: Diap1<C422Y.βTub85D> PMID:14737191
- Dlc90F: Dlc90F<e155> PMID:15090621
- dow: dow<1> PMID:4205818
- Dredd (Death related ced-3/Nedd2-like caspase): Dredd<B118> PMID:14737191
- driceless: driceless<1> PMID:14737191
- Dronc: Dronc<I24> PMID:16362035; Dronc<L32> PMID:16362035; Dronc<Dn.βTub85D> PMID:14737191; 1 more
- Duba: Duba<107> (adult stage) PMID:27518434
- dud: dud<Hb328> PMID:9550716
- EcR: EcR<06410> PMID:9550716; EcR<06410> PMID:8244010
- eIF4G2 (eukaryotic translation initiation factor 4G2): eIF4G2<Z3-3283> PMID:17611222
- EndoG: EndoG<MB07150> PMID:22421049
- Exo84: Exo84<Z4840> (supernumerary) PMID:15004238
- Fadd: Fadd<f02804> PMID:14737191
- fbl: fbl<1> PMID:11238410; fbl<1> PMID:8244010; fbl<00713> PMID:8244010
- fermata: fermata<Z5477> (supernumerary) PMID:15004238
- ff14: ff14<ff14>
- ff18: ff18<ff18>
- ff19: ff19<ff19>
- ff27: ff27<ff27>
- ff4: ff4<ff4>
- ff6: ff6<ff6> PMID:11785288; ff6<ff6>
- fir: fir<unspecified>
- Fmr1: Fmr1<Δ50M> PMID:15183715
- fsco (four score): fsco<Z1376> (supernumerary) PMID:15004238
- fwd: fwd<Z0453> (supernumerary) PMID:15004238; fwd<3> PMID:17914057; fwd<unspecified> PMID:10934029
- fws: fws<Z0161> PMID:12529436; fws<Z1201> (supernumerary) PMID:15004238; fws<Z0161> (supernumerary) PMID:15004238; 1 more
- fzo (fuzzy onions): fzo<1> PMID:9230308; fzo<2> PMID:9230308
- gammaTub23C (gamma-Tubulin at 23C): γTub23C<PI> PMID:11719222
- ghi (ghiberti): ghi<Z0287> (supernumerary) PMID:15004238; ghi<Z1497> (supernumerary) PMID:15004238
- Grip128: Grip128<352> PMID:16971473
- Grip163: Grip163<Δ11> (decreased number) PMID:39448788
- Grip75: Grip75<175> PMID:16971473
- hall: hall<1> PMID:8244010
- HBS1 (HBS1): HBS1<1> PMID:30824860
- Hsp83: Hsp83<e1D> PMID:10049923; Hsp83<e6D> PMID:10049923; Hsp83<08445> PMID:8244010; 7 more
- Hyls1: Hyls1<56> (decreased number) PMID:32509774
- ifc: ifc<des> PMID:9003299; ifc<1> PMID:9819060; ifc<59I> PMID:9819060
- jar: jar<1> PMID:10588662; jar<mmw14> PMID:10588662
- kl-2: kl-2<E6> PMID:6430748
- kl-3: kl-3<104b> PMID:9755204; kl-3<104b> PMID:10790393; kl-3<28> PMID:10790393; 3 more
- kl-5: kl-5<16> PMID:10790393
- klhl10: klhl10<5> PMID:17880263; klhl10<3> PMID:17880263; klhl10<4> PMID:17880263; 4 more
- Klp3A: Klp3A<63e4> PMID:10381388
- KrT95D: Pacs<Z1610> (supernumerary) PMID:15004238
- l(1)10Bh: l(1)10Bh<3ms>
- l(1)8 (lethal (1) 8): l(1)8<1> PMID:97511
- Lis-1: Lis-1<k11702> PMID:22764052
- lncRNA:CR42858: lncRNA:CR42858<KO> PMID:27516619; lncRNA:CR42858<KI.noP> PMID:27516619; lncRNA:CR42858<EGFP> PMID:27516619
- lncRNA:CR42859: lncRNA:CR42859<KO> PMID:27516619
- lncRNA:CR43306: lncRNA:CR43306<KO> PMID:27516619
- lncRNA:CR43416: lncRNA:CR43416<KO> PMID:27516619
- lncRNA:CR43484: lncRNA:CR43484<KO> PMID:27516619
- lncRNA:CR43753: lncRNA:CR43753<KO> PMID:27516619
- lncRNA:CR43802 (long non-coding RNA:CR43802): lncRNA:CR43802<KO> PMID:27516619
- lncRNA:CR43848: lncRNA:CR43848<KO> PMID:27516619
- lncRNA:CR43852 (long non-coding RNA:CR43852): lncRNA:CR43852<KO> PMID:27516619
- lncRNA:CR43862: lncRNA:CR43862<KO> PMID:27516619
- lncRNA:CR44412: lncRNA:CR44412<KO> PMID:27516619
- lncRNA:CR44585: lncRNA:CR44585<KO> PMID:27516619
- lncRNA:CR45542: lncRNA:CR45542<KO> PMID:27516619
- lncRNA:TS1: lncRNA:TS1<KO> PMID:27516619
- lncRNA:TS2: lncRNA:TS2<KO> PMID:27516619
- lncRNA:TS23: lncRNA:TS23<KO> PMID:27516619
- lncRNA:TS26: lncRNA:TS26<KO> PMID:27516619
- lncRNA:TS27: lncRNA:TS27<KO> PMID:27516619
- lncRNA:TS3: lncRNA:TS3<KO> PMID:27516619
- mei-1223: mei-1223<m144> PMID:8224856
- mei-P26: mei-P26<mfs1> PMID:10924472
- mil: mil<hanabi-1> (spermatogenesis) PMID:27810970
- mmm: mmm<MB04232> PMID:34822845
- moz (mozzarella): moz<UK> PMID:9550716; moz<5720> PMID:9550716
- ms(1)1: ms(1)1<1>
- ms(1)14: ms(1)14<1>
- ms(1)16: ms(1)16<1>
- ms(1)244: ms(1)244<1> PMID:413701
- ms(1)266: ms(1)266<1> PMID:407115
- ms(1)413: ms(1)413<1> PMID:407115; ms(1)413<2> PMID:407115; ms(1)413<3> PMID:407115; 1 more
- ms(1)516: ms(1)516<1> PMID:407115; ms(1)516<1> PMID:413701
- ms(1)RA40 (male sterile (1) RA40): ms(1)RA40<1> PMID:413701
- ms(1)RD15 (male sterile (1) RD15): ms(1)RD15<1> PMID:413701
- ms(1)RD33: ms(1)RD33<1> PMID:407115
- ms(1)RD7: ms(1)RD7<1> PMID:413701
- ms(2)05704: ms(2)05704<05704> PMID:8244010; ms(2)05704<05704> PMID:9550716; ms(2)05704<05704> PMID:26110638
- ms(2)10R: ms(2)10R<1> PMID:4622315
- ms(2)1336A: ms(2)1336A<unspecified> PMID:11744372
- ms(2)30C: ms(2)30C<07822> PMID:8244010
- ms(2)3R: ms(2)3R<1> PMID:4622314
- ms(2)43C: ms(2)43C<00919> PMID:8244010
- ms(2)73d: ms(2)73d<1> PMID:6790335
- ms(2)Fra-15: ms(2)Fra-15<Fra-15> PMID:18405358
- ms(2)Fra-4: ms(2)Fra-4<Fra-4> PMID:18405358
- ms(3)10R: ms(3)10R<1> PMID:4210598
- ms(3)Z2203: ms(3)Z2203<Z2203> PMID:18405358
- ms(3)Z2420: ms(3)Z2420<Z2420> PMID:15166148
- ms(3)Z3741: ms(3)Z3741<Z6027> PMID:18405358; ms(3)Z3741<Z3741> PMID:18405358
- ms28E: ms28E<unspecified> PMID:11744372
- Mst27D: Mst27D<cc1-4> PMID:37428798
- Mst77F (Male-specific transcript 77F): Mst77F<KO> PMID:37149634
- Mst77Y-12: Mst77Y-12<βTub85D.PP> PMID:37036962
- Mst77Y-3Ψ: Mst77Y-3Ψ<βTub85D.PP> PMID:37036962
- mt:CoII: mt:CoII<G177S> (progressive, temperature conditional) PMID:27481326; mt:CoII<G177S> (temperature conditional) PMID:27481326
- mt:Cyt-b: mt:Cyt-b<Brownsville> (maternal effect) PMID:21407254
- mtsh: mtsh<Z2-2620> PMID:20491580; mtsh<Z2-3484> PMID:20491580
- mud: mud<4> PMID:40738488
- ND-ACP (NADH dehydrogenase (ubiquinone) acyl carrier protein): ND-ACP<j4A6> PMID:10394906
- nkg: nkg<3915> PMID:9550716
- Nup154: Nup154<01501> PMID:10511559; Nup154<RV5> PMID:10511559
- orb2: orb2<R> PMID:34473243; orb2<36> PMID:23209437
- park: park<25> PMID:17123504
- pbl: pbl<Z4836> (supernumerary) PMID:15004238
- pelo: pelo<1> PMID:7588080; pelo<3> PMID:7588080; pelo<PA13> PMID:30824860; 2 more
- Pen: Pen<D14> PMID:12019231
- Pex1: Pex1<s4868> PMID:19933170
- Pex10: Pex10<10> PMID:19933170; Pex10<7> PMID:19933170
- Pex12: Pex12<f01300> PMID:19933170
- Pex13: Pex13<KG04339> PMID:19933170
- Pex2: Pex2<HP35039> PMID:19933170
- Pif1A (PFTAIRE-interacting factor 1A): Pif1A<Z3-5009>; Pif1A<1> PMID:30741974
- Pink1: Pink1<B9> PMID:25145627; Pink1<5> PMID:19118185
- POLDIP2: POLDIP2<del> PMID:39934414
- polo: polo<1> PMID:9813088
- Ppcs: Ppcs<1>
- Prosalpha4T1: Prosα4T1<SK2> PMID:29051389
- Prtl99C: Prtl99C<MI10224> PMID:26673329
- Rab1: Rab1<Z4144> (supernumerary) PMID:15004238
- Rab11: Rab11<93Bi> PMID:17914057; Rab11<93Bi> PMID:19934220
- RanGAP: RanGAP<Sd> PMID:17246082
- Roc1b: Roc1b<dc3> PMID:17880263
- RpS27A: RpS27A<mfs31>
- sac: sac<MB11257> PMID:34822845
- SAK: SAK<c06612> PMID:19293139; SAK<c06612> PMID:16326102
- Sas-6: Sas-6<c02901> PMID:19293139
- sau: sau<Z2217> (supernumerary) PMID:15004238
- scat: scat<1> PMID:8244010
- scra: scra<03427> (germline clone) PMID:20237160; scra<RNAi.βTub85D> PMID:20237160
- Sec8: Sec8<Z1010> (supernumerary) PMID:15004238
- sgo: sgo<Z0742> (supernumerary) PMID:15004238
- shk: shk<07735> PMID:8244010
- sip: sip<2> PMID:11973305; sip<3> PMID:11973305; sip<1> PMID:11973305
- snowballs: snowballs<1>
- spd-2: spd-2<z3-5711> PMID:18291647; spd-2<z3-3316> PMID:18291647
- spno: spno<A42> PMID:28306120; spno<rev6> PMID:28306120
- Stat92E: Stat92E<06346> PMID:38703942
- sti (sticky): sti<dck2> PMID:15371536; sti<dck2> (supernumerary) PMID:15371536
- tbrd-1: tbrd-1<2> PMID:25652540; tbrd-1<1> PMID:23213453
- tbrd-2: tbrd-2<HR1> PMID:25652540
- Tehao: tho<1> PMID:8244010; tho<1> PMID:9550716
- TER94: TER94<Z2-4714>
- thoc5: thoc5<1> PMID:21828100
- topi: topi<Z3-3767> PMID:15084455; topi<Z3-2139> PMID:15084455; topi<Z3-0707> PMID:15084455
- tous: tous<MB01614> PMID:34822845
- tra2: tra2<B> (ectopic) PMID:11861560
- tsr: tsr<1> PMID:8522587; tsr<2> PMID:8522587
- Tssk: Tssk<KO> PMID:37149634
- twy: twy<57-2> (decreased number) PMID:36669498
- vib: vib<Z3934> (supernumerary) PMID:15004238; vib<EP513> PMID:17914057; vib<Z3934> PMID:16431372; 1 more
- Wdr92: Wdr92<X2> PMID:29743191
- yuri: yuri<F64> PMID:21126519; yuri<F64> PMID:18477609
- zip: zip<z2097> (supernumerary) PMID:15004238
- Zw10 (Zeste-white 10): Zw10<4> (third instar larval stage) PMID:22685323; Zw10<4> PMID:8794856; Zw10<5> (third instar larval stage) PMID:22685323; 2 more

Further genes annotated to more specific terms (140):
- Ack (Activated Cdc42 kinase)
- ago (archipelago)
- ana1 (anastral spindle 1)
- Apl (Apollo)
- asun (asunder)
- Atat (alpha-tubulin acetylase)
- atlas (atlas)
- bel (belle)
- blanks (blanks)
- bob
- Brca2 (BRCA2, DNA repair associated)
- BubR1 (Bub1-related kinase)
- Bug22 (Basal body up regulated gene 22)
- Cep135 (Centrosomal protein 135kDa)
- Cep290 (Centrosomal protein 290kDa)
- CG31546 (uncharacterized protein)
- CG31802 (uncharacterized protein)
- CG4045 (uncharacterized protein)
- chb (chromosome bows)
- clu (clueless)
- cmb (combover)
- COX4L (Cytochrome c oxidase subunit 4-like)
- CycB (Cyclin B)
- Cyp40 (Cyclophilin 40)
- Dis3l2 (Dis3 like 3'-5' exoribonuclease 2)
- dj (don juan)
- Drp1 (Dynamin related protein 1)
- DZIP1 (DZIP1)
- eIF3m (eukaryotic translation initiation factor 3 subunit m)
- eIF4E5 (eukaryotic translation initiation factor 4E5)
- emm (emmenthal)
- eRF3 (eukaryotic translation release factor 3)
- f7 (f7)
- Fam92 (Fam92)
- fan (farinelli)
- gdrd (goddard)
- gish (gilgamesh)
- Gorab (Golgin, RAB6 interacting)
- Grip84 (Gamma-tubulin ring protein 84)
- gru (gruyere)
- HDAC6 (Histone deacetylase 6)
- heph (hephaestus)
- hmw (hemingway)
- Hsp60C (Heat shock protein 60C)
- Incenp (Inner centromere protein)
- Inos (myo-inositol-1-phosphate synthase)
- Ipo9 (Importin 9)
- knon (knotted onions)
- larp (La related protein)
- Lasp (lasp)
- lds (lodestar)
- lncRNA:CR45362 (long non-coding RNA:CR45362)
- loopin-1 (loopin-1)
- lup-1 (loop unfolding protein-1)
- lup-2 (loop unfolding protein-2)
- mcl(2)Z0198 (mcl(2)Z0198)
- mcl(2)Z0218 (mcl(2)Z0218)
- mcl(2)Z0338 (mcl(2)Z0338)
- mcl(2)Z3384 (mcl(2)Z3384)
- mcl(2)Z3534 (mcl(2)Z3534)
- mcl(2)Z4579 (mcl(2)Z4579)
- mcl(3)Z0317 (mcl(3)Z0317)
- mcl(3)Z0589 (mcl(3)Z0589)
- mcl(3)Z0777 (mcl(3)Z0777)
- mcl(3)Z1483 (mcl(3)Z1483)
- mcl(3)Z1492 (mcl(3)Z1492)
- mcl(3)Z1550 (mcl(3)Z1550)
- mcl(3)Z1641 (mcl(3)Z1641)
- mcl(3)Z1898 (mcl(3)Z1898)
- mcl(3)Z1956 (mcl(3)Z1956)
- mcl(3)Z2086 (mcl(3)Z2086)
- mcl(3)Z2094 (mcl(3)Z2094)
- mcl(3)Z2138 (mcl(3)Z2138)
- mcl(3)Z2761 (mcl(3)Z2761)
- mcl(3)Z3298 (mcl(3)Z3298)
- mcl(3)Z3320 (mcl(3)Z3320)
- mcl(3)Z3370 (mcl(3)Z3370)
- mcl(3)Z3401 (mcl(3)Z3401)
- mcl(3)Z3426 (mcl(3)Z3426)
- mcl(3)Z3822 (mcl(3)Z3822)
- mcl(3)Z4085 (mcl(3)Z4085)
- mcl(3)Z4141 (mcl(3)Z4141)
- mcl(3)Z4617 (mcl(3)Z4617)
- mcl(3)Z5121 (mcl(3)Z5121)
- mcl(3)Z5468 (mcl(3)Z5468)
- mcl(3)Z5502 (mcl(3)Z5502)
- mcl(3)Z5578 (mcl(3)Z5578)
- mcl(3)Z5839 (mcl(3)Z5839)
- mcl(3)Z5860 (mcl(3)Z5860)
- mcl(3)Z6257 (mcl(3)Z6257)
- Mer (Merlin)
- mfrn (mitoferrin)
- milt (milton)
- mmei-1 (mmei-1)
- ms(1)4 (male sterile (1) 4)
- ms(2)Fra-38
- ms(3)Z4934
- narya (narya)
- nclb (no child left behind)
- Nemp (Nuclear envelope integral membrane protein)
- nesd (nessun dorma)
- nsr (novel spermatogenesis regulator)
- ntc (nutcracker)
- nudE (nudE)
- Opa1 (Optic atrophy 1)
- Osbp (Oxysterol binding protein)
- p53 (p53)
- PAPLA1 (Phosphatidic Acid Phospholipase A1)
- Phf7 (PHD finger protein 7)
- Poc1 (Proteome of centrioles 1)
- poe (purity of essence)
- porin (porin)
- Prosalpha6T (Proteasome alpha6 subunit, Testis-specific)
- PSMG1 (Proteasome assembly chaperone 1)
- Rae1 (Rae1)
- ref(2)P (refractory to sigma P)
- rho-7 (rhomboid-7)
- rod (rough deal)
- Rsbp15 (Radial spoke binding protein 15)
- Rsph1 (Radial spoke head protein 1)
- Rsph3 (Radial spoke head protein 3)
- Rsph4a (Radial spoke head protein 4a)
- Rsph9 (Radial spoke head protein 9)
- rux (roughex)
- S-Lap1 (Sperm-Leucylaminopeptidase 1)
- S-Lap2 (Sperm-Leucylaminopeptidase 2)
- S-Lap3 (Sperm-Leucylaminopeptidase 3)
- salto (salto)
- Sirt2 (Sirtuin 2)
- soti (scotti)
- spag4 (sperm-associated antigen 4)
- ssp3 (short spindle 3)
- sw (short wing)
- Syx13 (Syntaxin 13)
- Taz (Tafazzin)
- tilB (touch insensitive larva B)
- unc (uncoordinated)
- Usp14 (Ubiquitin specific protease 14)
- wam (wampa)
- wrl (whirligig)

Phenotype: spermatid
One of 64, post meiotic, haploid male germ cells in a spermatid cyst, connected to other spermatids by cytoplasmic bridges. The loss of these cytoplasmic bridge (individualization) marks the end of the spermatid stage.
Identifier: FBbt:00004942
Parent terms: is a male germline cell; part of spermatid cyst
Child terms with annotated genes: onion stage spermatid (130); acroblast (5); acrosomal granule (1); pre-elongation spermatid (1); elongation stage spermatid (92); individualization stage spermatid (111); spermatocyte cell spectrosome (1); coalescence stage spermatid (2)
